Disease: lung disease
Species: Xenopus tropicalis
Database: Alliance of Genome Resources disease annotations
Description: A lower respiratory tract disease in which the function of the lungs is adversely affected by narrowing or blockage of the airways resulting in poor air flow, a loss of elasticity in the lungs that produces a decrease in the total volume of air that the lungs are able to hold, and clotting, scarring, or inflammation of the blood vessels that affect the ability of the lungs to take up oxygen and to release carbon dioxide.
Identifier: DOID:850
Synonyms: LUNG DISEASE, NON-SPECIFIC; lung diseases; Pulmonary Disease; pulmonary diseases
Parent terms: is a lower respiratory tract disease
Child terms with annotated genes: immunodeficiency 107 (1); immunodeficiency 131 (1); lung-brain developmental disorder (1); syndromic microphthalmia 9 (1); respiratory failure (124); pulmonary alveolar microlithiasis (1); pulmonary alveolar proteinosis (13); alveolar echinococcosis (4); paracoccidioidomycosis (7); newborn respiratory distress syndrome (29); alpha 1-antitrypsin deficiency (8); cystic fibrosis (137); cystic echinococcosis (3); acute chest syndrome (12); obstructive lung disease (485); middle lobe syndrome (1); bronchiolitis (34); pulmonary tuberculosis (122); interstitial lung disease (254); lymphangioleiomyomatosis (15); scimitar syndrome (2); pneumonia (142); pulmonary artery disease (21); pulmonary hypertension (281); hepatopulmonary syndrome (8); Lung Agenesis (1); Lung Injury (92); Pulmonary Atelectasis (1); Lung Neoplasms (499); Fungal Lung Diseases (44); Bacterial Lung Diseases (48); pulmonary eosinophilia (4)
Further genes annotated only to more specific terms: 1057
Evidence codes: IEA electronic annotation

Associated genes (228):
- abca3: implicated via orthology, IEA based on ABCA3 (Hsa)
- ace: implicated via orthology, IEA based on Ace (Rno)
- ace2: implicated via orthology, IEA based on ACE2 (Hsa) | marker via orthology, IEA based on Ace2 (Rno)
- actr2: marker via orthology, IEA based on ACTR2 (Hsa)
- ada: marker via orthology, IEA based on Ada (Rno)
- ada.2 (adenosine deaminase, gene 2): marker via orthology, IEA based on Ada (Rno)
- adar: implicated via orthology, IEA based on Adar (Rno)
- adora1: implicated via orthology, IEA based on Adora1 (Rno)
- adora2a: implicated via orthology, IEA based on Adora2a (Rno)
- adra2a: marker via orthology, IEA based on Adra2a (Rno)
- aff4: marker via orthology, IEA based on Aff4 (Rno)
- akap12: marker via orthology, IEA based on Akap12 (Rno)
- akt1: marker via orthology, IEA based on Akt1 (Rno)
- alb: implicated via orthology, IEA based on Alb (Rno)
- apex1 (APEX nuclease (multifunctional DNA repair enzyme) 1): marker via orthology, IEA based on Apex1 (Rno)
- aqp5: marker via orthology, IEA based on Aqp5 (Rno)
- atp1a2: implicated via orthology, IEA based on Atp1a2 (Rno)
- atrx: marker via orthology, IEA based on ATRX (Hsa)
- axin2: marker via orthology, IEA based on Axin2 (Rno)
- bax (BCL2-associated X protein): marker via orthology, IEA based on Bax (Rno)
- bcl2 (B-cell CLL/lymphoma 2): marker via orthology, IEA based on Bcl2 (Rno)
- bdkrb2: implicated via orthology, IEA based on Bdkrb2 (Rno)
- bid: marker via orthology, IEA based on Bid (Rno)
- bpil: implicated via orthology, IEA based on LBP (Hsa)
- c3: marker via orthology, IEA based on C3 (Rno)
- c3ar1: marker via orthology, IEA based on C3ar1 (Rno)
- c5ar1: marker via orthology, IEA based on C5ar1 (Rno)
- casp1: marker via orthology, IEA based on Casp12 (Rno)
- casp10: marker via orthology, IEA based on Casp8 (Rno)
- casp3.2: marker via orthology, IEA based on Casp3 (Rno)
- casp7: implicated via orthology, IEA based on CASP7 (Hsa)
- casp8: marker via orthology, IEA based on Casp8 (Rno)
- cat: implicated via orthology, IEA based on CAT (Hsa), Cat (Rno) | marker via orthology, IEA based on Cat (Rno)
- cat.2: marker via orthology, IEA based on Cat (Rno) | implicated via orthology, IEA based on CAT (Hsa), Cat (Rno)
- cat.3: marker via orthology, IEA based on Cat (Rno) | implicated via orthology, IEA based on CAT (Hsa), Cat (Rno)
- cav1: marker via orthology, IEA based on Cav1 (Rno)
- cbx5: implicated via orthology, IEA based on CBX5 (Hsa)
- cbx7: marker via orthology, IEA based on CBX7 (Hsa)
- ccl14: implicated via orthology, IEA based on Ccl4 (Rno)
- ccl4: implicated via orthology, IEA based on Ccl4 (Rno)
- ccl5 (chemokine (C-C motif) ligand 5): marker via orthology, IEA based on Ccl5 (Rno)
- ccr2: marker via orthology, IEA based on CCR2 (Hsa) | implicated via orthology, IEA based on CCR2 (Hsa)
- cd14: marker via orthology, IEA based on Cd14 (Rno)
- cdh13: implicated via orthology, IEA based on CDH13 (Hsa), Cdh13 (Rno)
- cftr: implicated via orthology, IEA based on CFTR (Hsa)
- cntn2: marker via orthology, IEA based on CNTN2 (Hsa)
- col5a2: marker via orthology, IEA based on COL5A2 (Hsa)
- creb5 (cAMP responsive element binding protein 5): marker via orthology, IEA based on CREB5 (Hsa)
- csf3: implicated via orthology, IEA based on CSF3 (Hsa) | marker via orthology, IEA based on Csf3 (Rno)
- cxcl2: marker via orthology, IEA based on CXCL8 (Hsa); IEA based on Cxcl1 (Rno)
- cxcl8a (C-X-C motif chemokine ligand 8a gene 1): marker via orthology, IEA based on CXCL8 (Hsa)
- cxcl8a.2: marker via orthology, IEA based on Cxcl2 (Rno); IEA based on CXCL8 (Hsa)
- cxcl8b.2: marker via orthology, IEA based on CXCL8 (Hsa); IEA based on Cxcl2 (Rno)
- cxcr2: implicated via orthology, IEA based on Cxcr2 (Rno)
- cyp1a1: implicated via orthology, IEA based on Cyp1a1 (Rno)
- cyp2a6.10: marker via orthology, IEA based on Cyp2b1 (Rno)
- cyp2a6.2: marker via orthology, IEA based on Cyp2b1 (Rno)
- cyp2a6.3: marker via orthology, IEA based on Cyp2b1 (Rno)
- cyp2a6.5: marker via orthology, IEA based on Cyp2b1 (Rno)
- cyp2a6.7: marker via orthology, IEA based on Cyp2b1 (Rno)
- cyp2a6.8: marker via orthology, IEA based on Cyp2b1 (Rno)
- cyp2a6.9: marker via orthology, IEA based on Cyp2b1 (Rno)
- ddit3 (DNA damage inducible transcript 3): marker via orthology, IEA based on Ddit3 (Rno)
- ednra: implicated via orthology, IEA based on EDNRA (Hsa)
- egfr: marker via orthology, IEA based on EGFR (Hsa), Egfr (Rno)
- egr1: marker via orthology, IEA based on Egr1 (Rno)
- ephx2: implicated via orthology, IEA based on Ephx2 (Rno)
- epx: implicated via orthology, IEA based on MPO (Hsa)
- erbb2: implicated via orthology, IEA based on Erbb2 (Rno)
- ercc2 (excision repair cross-complementation group 2): implicated via orthology, IEA based on ERCC2 (Hsa)
- ercc3: implicated via orthology, IEA based on ERCC3 (Hsa)
- ercc6: implicated via orthology, IEA based on ERCC6 (Hsa)
- ern1: marker via orthology, IEA based on Ern1 (Rno)
- esr2: implicated via orthology, IEA based on Esr2 (Rno)
- eya1: marker via orthology, IEA based on Eya1 (Rno)
- f2: implicated via orthology, IEA based on F2 (Rno)
- f2rl1: marker via orthology, IEA based on F2rl1 (Rno)
- f3: marker via orthology, IEA based on F3 (Rno)
- fadd: marker via orthology, IEA based on Fadd (Rno)
- fas: marker via orthology, IEA based on Fas (Rno)
- faslg: marker via orthology, IEA based on Faslg (Rno)
- fcgr1: implicated via orthology, IEA based on Fcgr2a (Rno), Fcgr2b (Rno)
- fcrla (high affinity immunoglobulin gamma Fc receptor I): implicated via orthology, IEA based on Fcgr1a (Rno), Fcgr2a (Rno), Fcgr2b (Rno)
- fcrlb: implicated via orthology, IEA based on Fcgr1a (Rno), Fcgr2a (Rno), Fcgr2b (Rno)
- fga: marker via orthology, IEA based on Fga (Rno)
- fgf2: implicated via orthology, IEA based on Fgf2 (Rno)
- fis1: marker via orthology, IEA based on Fis1 (Rno)
- flt1: implicated via orthology, IEA based on Flt1 (Rno)
- fos: marker via orthology, IEA based on Fos (Rno)
- foxa1: marker via orthology, IEA based on Foxa1 (Rno)
- gata2: marker via orthology, IEA based on Gata2 (Rno)
- ggt5: marker via orthology, IEA based on Ggt5 (Rno)
- gja1: marker via orthology, IEA based on Gja1 (Rno)
- got1 (glutamic-oxaloacetic transaminase 1): marker via orthology, IEA based on Got1 (Rno)
- gpx3: marker via orthology, IEA based on Gpx3 (Rno)
- gsn: marker via orthology, IEA based on Gsn (Rno)
- gsr: marker via orthology, IEA based on Gsr (Rno)
- gstm1: implicated via orthology, IEA based on GSTM1 (Hsa)
- gstt1: implicated via orthology, IEA based on GSTT1 (Hsa)
- hmgb1: marker via orthology, IEA based on Hmgb1 (Rno)
- hmox1 (heme oxygenase 1): marker via orthology, IEA based on Hmox1 (Rno)
- hspa5: marker via orthology, IEA based on Hspa5 (Rno)
- ifng: marker via orthology, IEA based on IFNG (Hsa), Ifng (Rno)
- igf1: marker via orthology, IEA based on IGF1 (Hsa)
- igf2 (insulin like growth factor 2): marker via orthology, IEA based on Igf2 (Rno)
- il10: marker via orthology, IEA based on IL10 (Hsa), Il10 (Rno)
- il12b: marker via orthology, IEA based on Il12b (Rno)
- il17c: marker via orthology, IEA based on Il17c (Rno)
- il18 (interleukin 18 gene 1): marker via orthology, IEA based on IL18 (Hsa), Il18 (Rno) | implicated via orthology, IEA based on IL18 (Hsa)
- il18r1: marker via orthology, IEA based on IL18R1 (Hsa)
- il1b: implicated via orthology, IEA based on IL1B (Hsa) | marker via orthology, IEA based on Il1b (Rno)
- il6: marker via orthology, IEA based on IL6 (Hsa), Il6 (Rno); IEA based on Il6 (Rno) | implicated via orthology, IEA based on Il6 (Rno)
- ins: implicated via orthology, IEA based on INS (Hsa)
- irf1: marker via orthology, IEA based on Irf1 (Rno)
- itgb2: implicated via orthology, IEA based on Itgb2 (Rno)
- kdr: marker via orthology, IEA based on Kdr (Rno)
- kdrl: implicated via orthology, IEA based on Flt1 (Rno)
- LOC100485927: marker via orthology, IEA based on Tlr2 (Rno) | implicated via orthology, IEA based on TLR2 (Hsa), Tlr2 (Rno)
- LOC100487584: marker via orthology, IEA based on Mul1 (Rno)
- LOC100488970: implicated via orthology, IEA based on Fcgr1a (Rno)
- LOC100490385 (glutathione S-transferase P 1): implicated via orthology, IEA based on GSTP1 (Hsa)
- LOC100490516: implicated via orthology, IEA based on Fcgr1a (Rno)
- LOC100490686: implicated via orthology, IEA based on Fcgr1a (Rno)
- LOC100491968: marker via orthology, IEA based on C3 (Rno)
- LOC100492134: marker via orthology, IEA based on C3 (Rno)
- LOC100492966: marker via orthology, IEA based on C3 (Rno)
- LOC100493237: implicated via orthology, IEA based on Fcgr1a (Rno)
- LOC100494132: implicated via orthology, IEA based on Fcgr1a (Rno), Fcgr2a (Rno), Fcgr2b (Rno)
- LOC100494460: implicated via orthology, IEA based on Fcgr1a (Rno), Fcgr2a (Rno), Fcgr2b (Rno)
- LOC100494743: marker via orthology, IEA based on Icam1 (Rno)
- LOC100494903: marker via orthology, IEA based on Icam1 (Rno)
- LOC100496055: marker via orthology, IEA based on Sftpd (Rno); IEA based on SFTPD (Hsa) | implicated via orthology, IEA based on SFTPD (Hsa)
- LOC100496615: marker via orthology, IEA based on Rnase3 (Rno)
- LOC100496716: marker via orthology, IEA based on IL18 (Hsa), Il18 (Rno) | implicated via orthology, IEA based on IL18 (Hsa)
- LOC100497748: implicated via orthology, IEA based on THBD (Hsa) | marker via orthology, IEA based on Thbd (Rno)
- LOC100497762 (complement C3): marker via orthology, IEA based on C3 (Rno)
- LOC100497914: marker via orthology, IEA based on C3 (Rno)
- LOC101730710: implicated via orthology, IEA based on GSTP1 (Hsa)
- LOC101731804: marker via orthology, IEA based on MMP7 (Hsa), Mmp7 (Rno)
- LOC101732815 (Fc receptor-like protein 5): implicated via orthology, IEA based on Fcgr1a (Rno)
- LOC101734099: marker via orthology, IEA based on C3 (Rno)
- LOC101734387: marker via orthology, IEA based on Mill1 (Rno)
- LOC105946710 (C-C motif chemokine 4 homolog): implicated via orthology, IEA based on Ccl4 (Rno)
- LOC105946938: marker via orthology, IEA based on Il1b (Rno) | implicated via orthology, IEA based on IL1B (Hsa)
- LOC105948225: implicated via orthology, IEA based on Fcgr1a (Rno)
- LOC108644500: marker via orthology, IEA based on Icam1 (Rno)
- LOC108646250: marker via orthology, IEA based on C3 (Rno)
- LOC116406732: implicated via orthology, IEA based on Fcgr1a (Rno)
- LOC116406853: implicated via orthology, IEA based on Fcgr1a (Rno)
- LOC116406858 (high affinity immunoglobulin gamma Fc receptor I-like): implicated via orthology, IEA based on Fcgr1a (Rno), Fcgr2a (Rno), Fcgr2b (Rno)
- LOC116406860: implicated via orthology, IEA based on Fcgr1a (Rno), Fcgr2a (Rno), Fcgr2b (Rno)
- LOC116408605: marker via orthology, IEA based on MMP7 (Hsa), Mmp7 (Rno)
- LOC116408897: marker via orthology, IEA based on MMP7 (Hsa), Mmp7 (Rno)
- LOC116408899: marker via orthology, IEA based on MMP7 (Hsa), Mmp7 (Rno)
- mfn1: marker via orthology, IEA based on Mfn1 (Rno)
- mfn2: marker via orthology, IEA based on Mfn2 (Rno)
- mhc1-uba13.2: marker via orthology, IEA based on Mill1 (Rno)
- mhc1-uba13.5: marker via orthology, IEA based on Mill1 (Rno)
- mhc1-uba14 (major histocompatibility complex, class 1, UB alpha chain, subfamily 14): marker via orthology, IEA based on Mill1 (Rno)
- mhc1-uba16.4: marker via orthology, IEA based on Mill1 (Rno)
- mhc1-uba2: marker via orthology, IEA based on Mill1 (Rno)
- mhc1-uea: marker via orthology, IEA based on Mill1 (Rno)
- mhc2-dab: implicated via orthology, IEA based on HLA-DPB1 (Hsa)
- mif: implicated via orthology, IEA based on MIF (Hsa), Mif (Rno) | marker via orthology, IEA based on MIF (Hsa)
- mmp1: implicated via orthology, IEA based on MMP1 (Hsa)
- mmp2: marker via orthology, IEA based on Mmp2 (Rno)
- mmp7: marker via orthology, IEA based on MMP7 (Hsa), Mmp7 (Rno)
- mmp9.2: marker via orthology, IEA based on MMP9 (Hsa), Mmp9 (Rno) | implicated via orthology, IEA based on Mmp9 (Rno)
- mpo: implicated via orthology, IEA based on MPO (Hsa)
- mtor: implicated via orthology, IEA based on MTOR (Hsa)
- muc1: marker via orthology, IEA based on MUC1 (Hsa)
- mul1: marker via orthology, IEA based on Mul1 (Rno)
- myc (MYC proto-oncogene, bHLH transcription factor): marker via orthology, IEA based on Myc (Rno)
- mylk: implicated via orthology, IEA based on MYLK (Hsa)
- nfkbia: marker via orthology, IEA based on Nfkbia (Rno)
- nos2: marker via orthology, IEA based on Nos2 (Rno)
- nos3: marker via orthology, IEA based on Nos3 (Rno)
- nppa: implicated via orthology, IEA based on NPPA (Hsa)
- nqo1: implicated via orthology, IEA based on NQO1 (Hsa), Nqo1 (Rno); IEA based on NQO1 (Hsa) | marker via orthology, IEA based on Nqo1 (Rno)
- nr3c1: implicated via orthology, IEA based on NR3C1 (Hsa) | marker via orthology, IEA based on Nr3c1 (Rno)
- nsmce3: implicated via orthology, IEA based on NSMCE3 (Hsa)
- opa1: marker via orthology, IEA based on Opa1 (Rno)
- p2ry12: implicated via orthology, IEA based on P2ry12 (Rno)
- pak1: implicated via orthology, IEA based on Pak1 (Rno)
- pawr: marker via orthology, IEA based on Pawr (Rno)
- pdgfb: marker via orthology, IEA based on Pdgfb (Rno)
- pecam1: marker via orthology, IEA based on Pecam1 (Rno)
- pla2g2d: marker via orthology, IEA based on Pla2g2a (Rno)
- pparg: marker via orthology, IEA based on Pparg (Rno)
- ppp1r9b: marker via orthology, IEA based on PPP1R9B (Hsa)
- proc: implicated via orthology, IEA based on PROC (Hsa)
- prtn3: implicated via orthology, IEA based on Elane (Rno)
- ptch1: marker via orthology, IEA based on Ptch1 (Rno)
- ptgs2: marker via orthology, IEA based on Ptgs2 (Rno)
- ptprb: marker via orthology, IEA based on PTPRB (Hsa)
- rnase4: marker via orthology, IEA based on Rnase3 (Rno)
- scnn1a: marker via orthology, IEA based on Scnn1a (Rno)
- scnn1b: marker via orthology, IEA based on Scnn1b (Rno)
- scnn1g: marker via orthology, IEA based on Scnn1g (Rno)
- selp: marker via orthology, IEA based on Selp (Rno)
- serpinc1: implicated via orthology, IEA based on SERPINC1 (Hsa)
- serpine1: implicated via orthology, IEA based on Serpine1 (Rno) | marker via orthology, IEA based on SERPINE1 (Hsa); IEA based on SERPINE1 (Hsa), Serpine1 (Rno)
- sftpa: marker via orthology, IEA based on SFTPA1 (Hsa), Sftpa1 (Rno) | implicated via orthology, IEA based on SFTPA1 (Hsa)
- sftpa1: marker via orthology, IEA based on Sftpa1 (Rno)
- sftpb (surfactant, pulmonary-associated protein B): marker via orthology, IEA based on SFTPB (Hsa), Sftpb (Rno)
- sftpc: implicated via orthology, IEA based on SFTPC (Hsa)
- shh: marker via orthology, IEA based on Shh (Rno)
- six1: marker via orthology, IEA based on SIX1 (Hsa), Six1 (Rno)
- tacr1: implicated via orthology, IEA based on Tacr1 (Rno)
- tf (transferrin): marker via orthology, IEA based on LTF (Hsa)
- tgfb1: marker via orthology, IEA based on Tgfb1 (Rno) | implicated via orthology, IEA based on TGFB1 (Hsa)
- thbd: implicated via orthology, IEA based on THBD (Hsa) | marker via orthology, IEA based on Thbd (Rno)
- timp2: implicated via orthology, IEA based on Timp2 (Rno)
- tlr2: implicated via orthology, IEA based on TLR2 (Hsa), Tlr2 (Rno) | marker via orthology, IEA based on Tlr2 (Rno)
- tlr9: marker via orthology, IEA based on TLR9 (Hsa)
- tnf: marker via orthology, IEA based on TNF (Hsa), Tnf (Rno) | implicated via orthology, IEA based on Tnf (Rno)
- tp53: implicated via orthology, IEA based on Tp53 (Rno)
- trpa1: implicated via orthology, IEA based on Trpa1 (Rno)
- vcam1 (vascular cell adhesion molecule 1): marker via orthology, IEA based on Vcam1 (Rno)
- vegfa: marker via orthology, IEA based on Vegfa (Rno)
- vegfb: marker via orthology, IEA based on Vegfa (Rno)
- vip (vasoactive intestinal peptide): implicated via orthology, IEA based on Vip (Rno)
- XB22062350: implicated via orthology, IEA based on NAT1 (Hsa); IEA based on NAT2 (Hsa)
- XB5802829: marker via orthology, IEA based on Rnase3 (Rno)
- XB5952892: marker via orthology, IEA based on Sftpd (Rno); IEA based on SFTPD (Hsa) | implicated via orthology, IEA based on SFTPD (Hsa)
- XB5960289: implicated via orthology, IEA based on Fcgr1a (Rno), Fcgr2a (Rno), Fcgr2b (Rno)
- XB5991177: implicated via orthology, IEA based on Fcgr1a (Rno)
- xdh: marker via orthology, IEA based on Xdh (Rno)
